sodium:potassium-exchanging ATPase complex
Bos taurus, Gene Ontology annotations

Sodium:potassium-exchanging ATPases are tetrameric proteins, consisting of two large alpha subunits and two smaller beta subunits. The alpha subunits bear the active site and penetrate the membrane, while the beta subunits carry oligosaccharide groups and face the cell exterior.

Identifier: GO:0005890
Synonyms: sodium/potassium-exchanging ATPase complex
Parent terms: is a cation-transporting ATPase complex; is a plasma membrane protein complex
Aspect: cellular component
Evidence codes: IBA biological aspect of ancestor; IDA direct assay; IEA electronic annotation

Genes annotated directly (6):
- ATP1B4 (ATPase Na+/K+ transporting family member beta 4): part of, IEA
- ATP1A3 (ATPase Na+/K+ transporting subunit alpha 3): part of, IEA
- ATP1A1 (ATPase Na+/K+ transporting subunit alpha 1): part of, IBA
- FXYD1 (FXYD domain containing ion transport regulator 1): part of, IDA PMID:12657675; IEA
- ATP1A2 (ATPase Na+/K+ transporting subunit alpha 2): part of, IBA; IEA
- ATP1A4 (ATPase Na+/K+ transporting subunit alpha 4): part of, IEA

Genes annotated directly: part of, IEA; IBA (4):
- ATP1B1 (ATPase Na+/K+ transporting subunit beta 1)
- ATP1B3 (ATPase Na+/K+ transporting subunit beta 3)
- ATP1B2 (ATPase Na+/K+ transporting subunit beta 2)
- ATP4B (ATPase H+/K+ transporting subunit beta)
